# IL10

Organism: Homo sapiens
Source: miEAA, miRTarBase mature

microRNAs (7):
hsa-let-7c-5p, hsa-miR-106a-5p, hsa-miR-194-5p, hsa-miR-19a-3p, hsa-miR-34a-5p, hsa-miR-503-3p, hsa-miR-98-5p
